PTW/PP1 phosphatase complex (GO:0072357)
Homo sapiens, miEAA, GO Annotations indirect mature

microRNAs (246):
hsa-miR-3689a-3p, hsa-miR-6859-5p, hsa-miR-582-5p, hsa-miR-92b-3p, hsa-miR-381-3p, hsa-miR-6501-5p, hsa-miR-548at-3p, hsa-miR-4789-3p, hsa-miR-2117, hsa-miR-30c-2-3p, hsa-miR-7157-5p, hsa-miR-4711-5p, hsa-miR-5683, hsa-miR-1273h-5p, hsa-miR-338-5p, hsa-miR-218-5p, hsa-miR-887-5p, hsa-miR-299-3p, hsa-miR-3616-3p, hsa-miR-6504-3p, hsa-miR-384, hsa-miR-4668-3p, hsa-miR-520c-5p, hsa-miR-30c-5p, hsa-miR-4747-5p,
hsa-miR-548e-5p, hsa-miR-615-3p, hsa-miR-300, hsa-miR-518e-5p, hsa-miR-548aa, hsa-miR-597-5p, hsa-miR-4310, hsa-miR-4763-3p, hsa-miR-155-5p, hsa-miR-8075, hsa-miR-100-5p, hsa-miR-8055, hsa-miR-522-5p, hsa-miR-6879-5p, hsa-let-7b-3p, hsa-miR-30a-5p, hsa-miR-192-5p, hsa-miR-148b-5p, hsa-miR-6799-5p, hsa-miR-1253, hsa-miR-6788-5p, hsa-miR-154-5p, hsa-miR-9500, hsa-miR-383-5p, hsa-miR-3160-5p,
hsa-miR-1248, hsa-miR-4659a-5p, hsa-miR-3125, hsa-miR-99a-5p, hsa-miR-3162-5p, hsa-miR-19b-1-5p, hsa-miR-448, hsa-let-7f-1-3p, hsa-miR-101-3p, hsa-miR-3121-3p, hsa-miR-5196-5p, hsa-miR-3689c, hsa-miR-34a-5p, hsa-miR-6873-3p, hsa-miR-6514-3p, hsa-miR-3646, hsa-miR-33a-3p, hsa-miR-30b-5p, hsa-miR-4799-5p, hsa-miR-30c-1-3p, hsa-miR-19a-5p, hsa-miR-6768-5p, hsa-miR-6874-3p, hsa-miR-4645-3p, hsa-miR-6882-5p,
hsa-miR-10a-5p, hsa-miR-452-3p, hsa-miR-450a-1-3p, hsa-miR-3134, hsa-miR-548as-3p, hsa-miR-518d-5p, hsa-miR-510-3p, hsa-miR-23b-3p, hsa-miR-769-5p, hsa-miR-4666b, hsa-miR-3913-5p, hsa-miR-6750-5p, hsa-miR-203a-3p, hsa-miR-96-5p, hsa-miR-519a-5p, hsa-miR-188-5p, hsa-miR-125b-5p, hsa-miR-519b-5p, hsa-miR-497-3p, hsa-miR-494-3p, hsa-miR-7975, hsa-miR-3148, hsa-miR-6742-5p, hsa-miR-6770-5p, hsa-miR-211-5p,
hsa-miR-744-3p, hsa-miR-6779-5p, hsa-miR-4643, hsa-miR-17-5p, hsa-miR-194-3p, hsa-miR-1914-5p, hsa-miR-4736, hsa-miR-6721-5p, hsa-miR-605-3p, hsa-miR-548c-3p, hsa-miR-100-3p, hsa-miR-98-3p, hsa-miR-4659b-5p, hsa-miR-92a-3p, hsa-miR-4447, hsa-miR-182-5p, hsa-miR-5700, hsa-miR-6780a-5p, hsa-miR-7856-5p, hsa-miR-323a-3p, hsa-miR-6505-5p, hsa-miR-3671, hsa-miR-5684, hsa-miR-214-5p, hsa-miR-3910,
hsa-miR-1179, hsa-miR-4699-5p, hsa-miR-193b-3p, hsa-miR-193a-3p, hsa-miR-759, hsa-miR-6885-3p, hsa-let-7e-5p, hsa-miR-548ay-3p, hsa-miR-466, hsa-miR-6733-3p, hsa-miR-3154, hsa-miR-4666a-3p, hsa-miR-6845-3p, hsa-miR-5195-5p, hsa-miR-4652-5p, hsa-miR-1976, hsa-miR-7977, hsa-miR-185-5p, hsa-miR-744-5p, hsa-let-7a-3p, hsa-miR-5007-3p, hsa-miR-6883-5p, hsa-miR-4279, hsa-miR-491-5p, hsa-miR-223-5p,
hsa-miR-4654, hsa-miR-6832-3p, hsa-miR-6864-3p, hsa-miR-4668-5p, hsa-miR-4302, hsa-miR-30d-5p, hsa-miR-1271-5p, hsa-miR-1914-3p, hsa-miR-4776-3p, hsa-miR-15b-3p, hsa-miR-203b-3p, hsa-miR-3662, hsa-miR-324-3p, hsa-miR-26a-5p, hsa-miR-7106-5p, hsa-miR-6847-3p, hsa-miR-6811-3p, hsa-miR-3916, hsa-miR-335-5p, hsa-miR-7150, hsa-miR-3122, hsa-miR-5590-5p, hsa-miR-135b-5p, hsa-miR-4291, hsa-miR-383-3p,
hsa-miR-4761-3p, hsa-miR-6785-5p, hsa-miR-526a-5p, hsa-miR-505-3p, hsa-miR-646, hsa-miR-548t-3p, hsa-miR-940, hsa-miR-129-5p, hsa-miR-148a-5p, hsa-miR-26b-5p, hsa-miR-4767, hsa-miR-5584-5p, hsa-miR-15b-5p, hsa-miR-4672, hsa-miR-548ap-3p, hsa-miR-4768-5p, hsa-miR-3941, hsa-miR-3191-3p, hsa-miR-654-5p, hsa-miR-1-3p, hsa-miR-613, hsa-miR-3689b-3p, hsa-miR-3672, hsa-miR-4769-5p, hsa-miR-6866-3p,
hsa-miR-493-3p, hsa-miR-4777-5p, hsa-miR-99b-5p, hsa-miR-302a-5p, hsa-miR-1207-5p, hsa-miR-30e-5p, hsa-miR-6867-5p, hsa-miR-16-5p, hsa-miR-523-5p, hsa-miR-542-5p, hsa-miR-2909, hsa-miR-1237-3p, hsa-miR-5571-3p, hsa-miR-592, hsa-miR-4251, hsa-miR-518f-5p, hsa-miR-3922-5p, hsa-miR-607, hsa-miR-93-3p, hsa-miR-215-5p, hsa-miR-6513-5p, hsa-miR-18a-5p, hsa-miR-3685, hsa-miR-6868-3p, hsa-miR-541-3p,
hsa-miR-30a-3p, hsa-miR-519c-5p, hsa-miR-6810-5p, hsa-miR-19b-2-5p, hsa-miR-30b-3p, hsa-miR-4472, hsa-miR-135a-5p, hsa-miR-190a-3p, hsa-miR-4423-5p, hsa-miR-6833-3p, hsa-miR-3144-5p, hsa-miR-7158-3p, hsa-miR-6822-5p, hsa-miR-5094, hsa-miR-6796-5p, hsa-miR-3151-5p, hsa-miR-4503, hsa-miR-149-3p, hsa-miR-204-5p, hsa-miR-4728-5p, hsa-miR-206
